PMC7027223-12920 2020 672 MOESM1 ESM.docx-3-UP-REGULATED
Homo sapiens, Enrichr library Rummagene signatures

Study: PMC7027223
Set type: gene sets mined from supplementary tables of open-access papers
Resource: https://rummagene.com/

Labelled up (18):
ARG1 HP VNN1 IL1R2 OLFM4 HPR BPI RETN MMP9 ELANE LTF MCEMP1 CEACAM21 LCN2 MPO CD177 DEFA5 CTSG
